GTEx Breast 20-29 vs 70-79
Homo sapiens, Harmonizome dataset GTEx Tissue-Specific Aging Signatures

aging signature described by "GTEx [Tissue] [Background Age] vs [Sample Age]" (Genotype Tissue Expression)

Set type: tissue sample
Association: gene-tissue sample associations by differential expression of gene across tissue samples
Measurement: gene expression by RNA-seq

Increased expression (250):
SLC2A3, C2CD4B, HBA2, ICAM2, HBA1, NEDD9, HBB, SPRY1, CLEC2B, TFPI2, CCN1, CREM, KLF2, HBEGF, MYCT1, DUSP1, MAFF, PPP1R15A, TNFRSF10C, DNAJB4, CDKN1A, LRRC32, GDF15, RNF122, ATF3,
SERTAD3, PNRC2, MAP1LC3A, JMJD6, COXFA4L2, TRAPPC2B, HLA-DMA, NR4A1, C9orf40, BTG1, PELO, PRR29, CLEC1A, HEIH, KIF17, ZNF460, EGLN1, SRSF3, HLA-DRB1, RBKS, HLX, GADD45A, EIF1B, NAP1L5, JUN,
ANGPT2, LOC105375166, SNAPC1, DLL4, TERF2IP, ZFP36, FES, UBC, OSM, SERPINE1, CYGB, VEGFC, SRGN, HLA-DPA1, CD74, DIP2C-AS1, KIF25, TSNAX, FGF7, LIN7A, CAVIN2, NFE2L2, JUNB, HLA-DRA, ECRG4,
HLA-DPB1, RAB4A-AS1, FLT1, PYHIN1, ITPRIP, PTCHD4, KCNJ15, ZNF331, HLA-E, TNFRSF10B, PPP3CC, ZBTB21, CDK17, ANKRD37, JUND, LINC02232, AGA-DT, NR4A2, TM4SF1, LEPROTL1, GIMAP5, UPP1, TCIM, FXYD5, SCHIP1,
C11orf96, SLCO4A1-AS1, HLA-DRB5, ABCG1, CCRL2, TRAF3IP2-AS1, LINC-PINT, CLDN5, LY96, SPARCL1, SWAP70, WWTR1, EGR1, RASSF1, GEM, SP100, SP110, MYH9, CDR2, GBP1, CLIC2, SLCO4A1, SCN1B, GABARAPL1, TNFAIP3,
FOS, ETS2, PPP3CA-DT, MCTP1, HLA-DMB, LINC00847, TAMALIN, NDUFS4, CDC42EP3, SDE2, ARL5B, DDIT3, COA6-AS1, MAP2K5-DT, KLF6, LRRC8C, FOXC1, NFIL3, STC1, ADRA2B, ISG15, ADGRL4, TNNT3, CASP4, A4GALT,
CCL3, ZNF385D, NR4A3, H19, CCDC178, MAP1LC3B, ARHGDIB, PRICKLE3, KCNE4, IQCJ-SCHIP1, CD274, ANXA2R, ZNF394, ZNF548, VWA3A, IL6, BLVRB, PABIR3, LRRC8C-DT, ENPP2, GABARAPL2, POLE4, EMCN, TMEM35B, SENCR,
NOX4, CHSY3, RELL1, HLA-DOA, MYL12A, STEAP1B, NXT1, C6orf141, LRMDA, CWF19L2, TRIM22, CNST, RRN3P2, TNFRSF1B, CARD16, MGST2, GADD45B, METRNL, BCAS2, CYP4A11, HSF1, COX4I2, TOX2, STARD3NL, CLDND1,
HID1-AS1, AAMDC, SOX7, IFITM1, DUSP5, MAP3K20-AS1, CDH26, POLR2M, STOM, SOX17, PKIG, CFI, COMMD1, VPS37A, CEP112, PLK3, IL3RA, ADSS1, NRP2, INPP5D, GNG11, SOCS3, FAM162B, MED21, SLC13A5,
HOXD8, MEOX2, GUK1, PLIN2, SCUBE2, C7, MIR4435-2HG, LINC00989, HLA-DQA1, FBXW4P1, TOMM7, CD40, TSPAN7, CH25H, CDKN2A, ADM, EPOR, YAF2, VCAM1, NPC2, PTGER1, TKTL1, UBE2B, FRY, GMFG

Decreased expression (161):
GTF3C4, IQCE, DCAF11, ZBTB26, SOCS7, RHOF, DGCR8, MASP2, ARHGAP35, TSPYL4, LINC01089, NCAPD3, SP6, LOC119746555, RTL6, CYB561D1, SPMIP8, RAD51-AS1, HIF1AN, MIR600HG, PTPRF, SACK1G, ANKRD52, GPC1-AS1, HNRNPUL2,
ZC3H4, ZBTB7B, EDRF1-AS1, NIBAN2, CLIC6, SACK1F, BRPF3, ZNF587B, IFT80, FBXL19-AS1, DIDO1, CMTM4, RANBP6, CLCN3, PPP1R26, ZNF169, ZNF740, CAPN10-DT, SNX30, CHPF2, ZNF345, IP6K1, ZNF629, NDC1, SGPL1,
ATXN7L3, ZNF778, MFN1, LINC01123, NF2, ZNF605, PDCD4, DNAJC14, ADGRA3, MOCS3, SLC39A9, EDRF1, ATXN7L3B, STRIP2, EDC3, NBPF3, AGAP1, PEX11B, ASB1, BRCC3, REPIN1, VPS26B, RNF220, PLPP6, SGPP2,
EXOC7, APPL2, HPS6, TIMCC, POLR1B, SPIN3, PLXNB1, JRK, ABHD17C, SCAP, C6orf47, PDPK1, USP19, TOPBP1, SUPT16H, MIR4453HG, DAG1, RNF26, ZNF682, TWNK, GPAT4, MBTPS1, C2orf68, IL6ST-DT, DNAJC5,
LOC100131465, POLR2B, TXLNA, CEP170B, RGP1, ZBTB24, GCC1, ZNF48, RBM4B, KATNIP, APEH, SPRYD4, TMEM129, CCDC183-AS1, NSD1, CBX6, KLHL42, SEC24C, DCLRE1A, ASB7, MCCC2, NEU3, RETREG3, ZNF302, ETAA1,
MGAT5, HERC2, ZSCAN25, SPRING1, ZFP3, PHETA1, CNOT11, TTF2, NAP1L4, ADNP, ATG9A, UNC5B, WDR37, AMER1, TOM1L1, WDR93, ZNF707, TMEM181, NCAPD2, NDST1, RIOX1, PCNX3, THUMPD3-AS1, KIAA0232, POLD1,
TSSK4, TSPYL5, ZBTB42, HENMT1, BTBD9, ZNF33A, SRCAP, PRMT6, SCAMP4, PHLPP1, CLP1
